Panel: Common Variable Immunodeficiency
Organism: Homo sapiens
Source: PanelApp Australia gene panels (green: diagnostic grade; amber: borderline; red: low evidence)
This panel contains genes that are associated with common variable immunodeficiency (CVID) and CVID-like disorders, characterised by reduced immunoglobulin levels. It contains all the genes reported by the International Union of Immunological Societies (IUIS) 2019 update for the CVID phenotype subcategory of human inborn errors of immunity (PMID: 32048120). The original panel (17 Nov 2019) was developed for the Melbourne Genomics Immunology Flagship by Dr Vanessa Bryant (Walter and Eliza Hall Institute) and Dr Charlotte Slade (Royal Melbourne Hospital). It is currently maintained by VCGS and is a consensus panel used by RMH.
Parent terms: is a Immunological disorders

Genes on the panel (38):
- ADA2 (adenosine deaminase 2): green, (biallelic; Vasculitis, autoinflammation, immunodeficiency, and hematologic defects syndrome MIM#615688; common variable immunodeficiency) PMID:26922074 PMID:29963054
- ARHGEF1 (Rho guanine nucleotide exchange factor 1): amber, (biallelic) PMID:32048120 PMID:30521495
- ATP6AP1 (ATPase H+ transporting accessory protein 1): green, (x-linked; Immunodeficiency 47, MIM#300972) PMID:27231034
- BLK (BLK proto-oncogene, Src family tyrosine kinase): amber, (monoallelic; common variable immunodeficiency) PMID:25926555
- CD19 (CD19 molecule): green, (biallelic; Immunodeficiency, common variable, 3, MIM#613493) PMID:16672701 PMID:17882224
- CD27 (CD27 molecule): green, (biallelic; Lymphoproliferative syndrome 2; CD27-deficiency MIM# 615122) PMID:22197273 PMID:22801960
- CD81 (CD81 molecule): green, (biallelic; Immunodeficiency, common variable, 6, MIM# 613496) PMID:20237408 PMID:35849269
- CR2 (complement C3d receptor 2): green, (biallelic; Immunodeficiency, common variable, 7, MIM# 614699) PMID:22035880 PMID:26325596
- CTLA4 (cytotoxic T-lymphocyte associated protein 4): green, (monoallelic; Autoimmune lymphoproliferative syndrome, type V, MIM# 616100) PMID:25213377 PMID:25329329
- CTNNBL1 (catenin beta like 1): amber, (biallelic; Immunodeficiency 99 with hypogammaglobulinemia and autoimmune cytopenias, MIM# 	619846) PMID:32484799
- CXCR4 (C-X-C motif chemokine receptor 4): green, (monoallelic; WHIM syndrome, MIM# 193670) PMID:12692554
- ICOS (inducible T cell costimulator): green, (biallelic; Immunodeficiency, common variable, 1 MIM# 607594; recurrent bacterial respiratory/gastrointestinal infections) PMID:12577056 PMID:15507387
- ICOSLG (inducible T cell costimulator ligand): amber, (biallelic; Combined immunodeficiency; recurrent bacterial and viral infections) PMID:31532372 PMID:30498080
- IKZF1 (IKAROS family zinc finger 1): green, (monoallelic; Immunodeficiency, common variable, 13 MIM# 616873; recurrent bacterial respiratory infections) PMID:21548011 PMID:26981933
- IL21 (interleukin 21): red, (biallelic; Immunodeficiency, common variable, 11 MIM#615767) PMID:24746753 PMID:19738033
- IRF2BP2 (interferon regulatory factor 2 binding protein 2): green, (monoallelic; Immunodeficiency, common variable, 14 MIM#617765) PMID:27016798 PMID:32048120
- LRBA (LPS responsive beige-like anchor protein): green, (biallelic; Immunodeficiency, common variable, 8, with autoimmunity MIM#614700) PMID:22608502 PMID:32506362
- MAP3K14 (mitogen-activated protein kinase kinase kinase 14): green, (unknown; Immunodeficiency 112, MIM# 620449) PMID:29230214 PMID:11251123
- MOGS (mannosyl-oligosaccharide glucosidase): green, (biallelic; Congenital disorder of glycosylation, type IIb MIM#606056; Mannosyl-oligosaccharide glucosidase deficiency (MOGS)) PMID:32048120 PMID:10788335
- MS4A1 (membrane spanning 4-domains A1): amber, (biallelic; Immunodeficiency, common variable, 5, MIM# 613495) PMID:20038800
- NFKB1 (nuclear factor kappa B subunit 1): green, (monoallelic; Immunodeficiency, common variable, 12 MIM# 616576; Normal-low IgG, IgA, IgM) PMID:26279205 PMID:32278790
- NFKB2 (nuclear factor kappa B subunit 2): green, (monoallelic; Immunodeficiency, common variable, 10 MIM# 615577; Low serum IgG, IgA, IgM) PMID:24140114 PMID:24888602
- NFKBID (NFKB inhibitor delta): red, (unknown) PMID:26973645 PMID:25347393
- PIK3CD (phosphatidylinositol-4,5-bisphosphate 3-kinase catalytic subunit delta): green, (both monoallelic and biallelic; Immunodeficiency 14B, autosomal recessive, MIM# 619281; Immunodeficiency 14A, autosomal dominant, MIM# 615513) PMID:30040974 PMID:30336224
- PIK3R1 (phosphoinositide-3-kinase regulatory subunit 1): green, (monoallelic; Immunodeficiency 36 MIM#616005) PMID:32048120 PMID:27076228
- PLCG2 (phospholipase C gamma 2): green, (monoallelic; Common variable immunodeficiency; Autoinflammation, antibody deficiency, and immune dysregulation syndrome MIM#614878) PMID:31853824 PMID:32671674
- PRKCD (protein kinase C delta): green, (biallelic; Autoimmune lymphoproliferative syndrome, type III, MIM# 615559; CVID 9) PMID:23319571 PMID:23666743
- PTEN (phosphatase and tensin homolog): green, (monoallelic; Macrocephaly/autism syndrome MIM#605309; Cowden syndrome 1 MIM#158350) PMID:27531073 PMID:27426521
- RAC2 (Rac family small GTPase 2): amber, (biallelic; Common variable immunodeficiency) PMID:25512081 PMID:32048120
- SEC61A1 (SEC61 translocon subunit alpha 1): green, (monoallelic; Immunodeficiency, common variable, 15, MIM# 620670) PMID:28782633
- SKIC3 (SKI3 subunit of superkiller complex): green, (biallelic; Trichohepatoenteric syndrome 1, MIM# 222470; Respiratory infections) PMID:21120949 PMID:20176027
- SOCS1 (suppressor of cytokine signaling 1): green, (monoallelic; Autoinflammatory syndrome, familial, with or without immunodeficiency, MIM# 619375; Common variable immunodeficiency) PMID:32499645 PMID:10490099
- TCF3 (transcription factor 3): green, (both monoallelic and biallelic; Agammaglobulinaemia 8, autosomal dominant, MIM# 616941; Agammaglobulinaemia 8B, autosomal recessive, MIM# 619824) PMID:24216514 PMID:28532655
- TNFRSF13B (TNF receptor superfamily member 13B): green, (other; Immunodeficiency, common variable, 2, MIM# 240500) PMID:17392798 PMID:16007086
- TNFRSF13C (TNF receptor superfamily member 13C): amber, (biallelic; Immunodeficiency, common variable, 4, MIM# 613494) PMID:19666484 PMID:26613719
- TNFSF12 (TNF superfamily member 12): red, (monoallelic; Recurrent infections, poor antibody responses, decreased immunoglobulins) PMID:23493554
- TRNT1 (tRNA nucleotidyl transferase 1): green, (biallelic; Sideroblastic anemia with B-cell immunodeficiency, periodic fevers, and developmental delay MIM#616084) PMID:25193871 PMID:23553769
- VAV1 (vav guanine nucleotide exchange factor 1): red, (monoallelic; Common variable immnodeficiency) PMID:20638113 PMID:23058036
